Phenotype: apoptosis: increased (1,1'-azobis(N,N-dimethylformamide))
Species: Saccharomyces cerevisiae S288C
Database: Saccharomyces Genome Database phenotype annotations
Parent terms: is a apoptosis: increased

Genes whose perturbation gives this phenotype (2):
- POR1 (porin POR1): null, classical genetics, decreased viability after incubation with diamide for 200 min, with features consistent with apoptos PMID:17822411
- ATP2 (F1F0 ATP synthase subunit beta): null, classical genetics, decreased viability after incubation with diamide for 200 min, with features consistent with apoptos PMID:17822411
